Neovascularization, Pathologic
Mus musculus, Rat Genome Database disease ontology annotations

A pathologic process consisting of the proliferation of blood vessels in abnormal tissues or in abnormal positions.

Identifier: DOID:9003204
Synonyms: Pathological Angiogenesis; Pathological Neovascularization; Pathologic Angiogenesis
Parent terms: is a Metaplasia
Child terms with annotated genes: Choroidal Neovascularization (47); Ocular Neovascularization (68); Eales Disease (6)
Evidence codes: IDA direct assay; ISO sequence orthology

Genes annotated directly (9):
- Bmi1 (Bmi1 proto-oncogene, polycomb ring finger): ISO from CTD PMID:23383216
- Clu (clusterin): ISO from CTD PMID:16308731
- Kdr (kinase insert domain protein receptor): ISO from CTD PMID:17533168
- Pecam1 (platelet/endothelial cell adhesion molecule 1): treatment, IDA PMID:20538980
- Serpine1 (serine (or cysteine) peptidase inhibitor, clade E, member 1): ISO PMID:17207889
- Spp1 (secreted phosphoprotein 1): IDA PMID:11920639
- Tek (TEK receptor tyrosine kinase): ISO from CTD PMID:17533168
- Tnfsf10 (tumor necrosis factor (ligand) superfamily, member 10): ISO from CTD PMID:19509267
- Vegfa (vascular endothelial growth factor A): ISO from CTD PMID:12399228

Further genes annotated to more specific terms (67):
Ctcf, Htra1, Nrl, Tnfaip6, H2-Q4, Serpinf1, Il17a, C2, Ptch1, Tlr2, Dll4, Il1b, Tnf, Itgav, Ikbkb, Vegfb, Stat3, Lep, Il18, Ddr2, Bmp4, Ccl2, Il2, Jam3, Cth,
Crp, Tymp, Ccr5, F7, Cd36, Ccr2, Tyr, Hif1a, Eln, Mmp9, Il10, Smo, Sod1, Aoc3, Agt, Cfb, Ndp, Agtr1a, Flt1, H2-M2, Mtor, Gli1, Ccr3, Mmp2, Loxl1,
Nf1, Fas, Pparg, Cx3cr1, Il6, Hc, Hgf, Cfh, Igf1r, Epha2, Mmp13, Il1rn, Muc4, Lrp1, Icam1, Fgf2, Adipoq
